# negative regulation of actin filament polymerization (GO:0030837)

Organism: Mus musculus
Source: miEAA, GO Annotations mature

microRNAs (1):
mmu-miR-214-3p
